# ubiquinone binding

Organism: Rattus norvegicus
Source: Gene Ontology annotations
Aspect: molecular function
Evidence codes: IBA biological aspect of ancestor; IDA direct assay; IEA electronic annotation; ISO sequence orthology; ISS sequence or structural similarity

Binding to ubiquinone, a quinone derivative with a tail of isoprene units.

Genes annotated directly (7):
- Coq10a (coenzyme Q10A): enables, IEA
- Coq10b (coenzyme Q10B): enables, IEA
- Dhodh (dihydroorotate dehydrogenase): enables, IDA PMID:9179295
- Etfdh (electron transfer flavoprotein dehydrogenase): enables, ISO
- mt-Nd4 (NADH dehydrogenase 4, mitochondrial): enables, IBA
- Sdhb (succinate dehydrogenase complex iron sulfur subunit B): enables, ISS; ISO
- Sdhd (succinate dehydrogenase complex subunit D): enables, ISS; IBA; ISO

Identifier: GO:0048039
Synonyms: coenzyme Q binding
Parent terms: is a quinone binding
